Organism: Escherichia coli K-12
Source: Gene Ontology annotations
Aspect: biological process
Evidence codes: IBA biological aspect of ancestor; IDA direct assay; IEA electronic annotation; IMP mutant phenotype

Genes annotated directly (9):
- fau (5-formyltetrahydrofolate cyclo-ligase): acts upstream of or within, IMP PMID:18519731
- hipA (serine/threonine-protein kinase toxin HipA): acts upstream of or within, IDA PMID:16707675
- hokB (toxin HokB): acts upstream of or within, IMP PMID:26051177 | involved in, IDA PMID:26051177
- hpf (ribosome hibernation-promoting factor): involved in, IMP PMID:32007277; IBA
- obgE (GTPase ObgE): involved in, IDA PMID:26051177
- raiA (ribosome-associated inhibitor A): involved in, IMP PMID:32007277; IBA
- rmf (ribosome modulation factor): involved in, IMP PMID:32007277; IDA PMID:7677746
- tisB (membrane-depolarizing toxin TisB): acts upstream of or within, IMP PMID:20186264 | involved in, IEA
- yigB (5-amino-6-(5-phospho-D-ribitylamino)uracil phosphatase): acts upstream of or within, IMP PMID:18519731

GO term: dormancy process
A developmental process in which dormancy (sometimes called a dormant state) is induced, maintained or broken. Dormancy is a suspension of most physiological activity and growth that can be reactivated.
Identifier: GO:0022611
Parent terms: is a developmental process
